# ZNF669 (zinc finger protein 669)

Organism: Homo sapiens
Source: GTRD 20.06
Method: at least one ChIP-seq meta-cluster of the factor in the promoter, -1000 to +100 bp from the transcription start site

Bound genes (145):
ABCA15P, AC008572.1, AC011445.2, ADAP2, ADRA1A, ANO8, AP001160.3, APBA3, ARNT, ATP6AP2, AURKAIP1, BAG1, BAZ2A, BMS1, BRCA1, C22orf46P, C2orf76, CABIN1, CDIN1, CFAP52, CHMP5, CMC2, COMMD4, COX7A2, DBI,
DCAF13, DCAF4, DMAP1, DMRTC2, DUSP6, DYM-AS1, EDEM2, EHMT1, ENPP3, ENSG00000163156, ENSG00000230021, ENSG00000231167, ENSG00000258325, ENSG00000263963, ENSG00000265342, ENSG00000267140, ENSG00000271040, ENSG00000274430, ENSG00000275406, ENSG00000276784, ENSG00000283525, EPCIP-AS1, EPHX2, FAM91A1, FBXO27,
FEM1C, GBA1, GNAL, GRB2, GTPBP3, GUSBP2, H2AC6, HCP5, HLA-DQB1, HMBOX1, IFTAP, INO80C, INTS14, INTS9, ISLR2, ITFG2-AS1, JPX, KCNK1, LINC00240, LINC01132, LINC02846, LRRC51, LYPD4, LYSMD1, MAP2K5,
MED23, MIA3, MRPL54, MT-RNR1, MT-TF, MTCO3P12, MTF2, MTND5P11, MTR, NBR2, NCOR2, NDUFAF1, NDUFB7, NDUFV3, NME1, NME1-NME2, NUMA1, ODAD4, PAXBP1, PCLAF, PCYT1A, PEAR1, PIGB, PIGBOS1, RAB27A,
RABGAP1L, RERE, RMP24P1, RN7SL824P, RNU4-71P, RNU6ATAC, RPL27, RPL37, RUVBL1, S100A13, S100PBP, SAMD4B, SEMA6A, SLC24A1, SLC25A32, SLC39A11, SMG8, SNU13, SORD2P, STAT3, STX8, TARS2, TEFM, THAP2, TMEM179B,
TMEM242, TRAK1, TRIP4, TTC14, TTC14-DT, WDR36, XPC, YARS1, Y_RNA, ZBTB40, ZBTB45, ZDHHC1P1, ZFC3H1, ZNF226, ZNF324B, ZNF461, ZNF566, ZNF689, ZNF780B, ZNF823
